microRNA set: IDI2-AS1
Species: Homo sapiens
Database: miEAA, NPInter mature

microRNAs (8):
- hsa-miR-4782-5p
- hsa-miR-132-3p
- hsa-miR-494-3p
- hsa-miR-106a-3p
- hsa-miR-4735-5p
- hsa-miR-18b-5p
- hsa-miR-18a-3p
- hsa-miR-212-5p
